# GRB2

Organism: Homo sapiens
Source: Harmonizome dataset Pathway Commons Protein-Protein Interactions
Set type: interacting protein
Association: protein-protein associations from low-throughput or high-throughput protein-protein interaction data
Measurement: association by data aggregation

growth factor receptor-bound protein 2. The protein encoded by this gene binds the epidermal growth factor receptor and contains one SH2 domain and two SH3 domains. Its two SH3 domains direct complex formation with proline-rich regions of other proteins, and its SH2 domain binds tyrosine phosphorylated sequences. This gene is similar to the Sem5 gene of C.elegans, which is involved in the signal transduction pathway. Two alternatively spliced transcript variants encoding different isoforms have been found for this gene. [provided by RefSeq, Jul 2008] (NCBI Entrez Gene Database, 2885)

Genes (2079):
A2M, AARS1, ABCE1, ABI1, ABI2, ABI3BP, ABL1, ABL2, ABLIM1, ABLIM3, ABR, ABRAXAS2, ACAP1, ACAP2, ACAT1, ACO2, ACOT11, ACOT9, ACP1, ACSL3, ACSM3, ACTA2, ACTB, ACTBL2, ACTC1,
ACTG1, ACTG2, ACTL6A, ACTN1, ACTN4, ACTR2, ACTR3, ADA, ADAM10, ADAM12, ADAM15, ADAMTSL4, ADAP1, ADRB1, ADRB2, ADRM1, AEBP1, AFDN, AFF2, AFP, AGER, AGK, AGO1, AGO2, AGO3,
AGT, AHCY, AHNAK, AHSG, AIDA, AIFM1, AIMP2, AIRE, AJUBA, AK2, AKAP6, AKR7A2, AKT1, AKT1S1, AKT2, AKT3, ALAS2, ALB, ALCAM, ALDH18A1, ALDH1B1, ALDH3A2, ALDOA, ALK, ALOX5,
ALYREF, AMBP, AMPD1, ANAPC2, ANK2, ANKHD1, ANKRD11, ANKRD17, ANO5, ANP32B, ANXA1, ANXA11, ANXA2, ANXA3, ANXA4, ANXA5, ANXA6, ANXA7, ANXA9, AP1G1, AP1M2, AP2A1, AP2A2, AP2B1, AP2M1,
AP2S1, AP3D1, AP4S1, APC, APCS, APOBEC3B, APOE, APOH, APOL5, APP, APRT, AR, ARAP1, ARAP3, ARCN1, ARF1, ARF4, ARF5, ARF6, ARHGAP12, ARHGAP17, ARHGAP20, ARHGAP32, ARHGAP35, ARHGAP8,
ARHGEF10L, ARHGEF11, ARHGEF4, ARHGEF5, ARHGEF7, ARL1, ARL2, ARL6IP1, ARL8A, ARPC1A, ARPC2, ARPC3, ARPC4, ARPC5, ARRB2, ASAH1, ASAP1, ASAP2, ASAP3, ASB16, ASPSCR1, ASXL1, ATAD3A, ATG3, ATG4A,
ATG4B, ATG5, ATG7, ATM, ATP1A1, ATP1B1, ATP2A2, ATP2A3, ATP5F1A, ATP5F1B, ATP5F1C, ATP5ME, ATP6V0C, ATP6V0D1, ATP6V1A, ATP6V1B2, ATP6V1C1, ATP6V1C2, ATP6V1D, ATP6V1E1, ATP6V1G1, ATP6V1H, ATXN10, ATXN2L, AURKA,
AXL, B2M, BABAM1, BABAM2, BAD, BAG2, BAG3, BAG4, BAG6, BAIAP2, BAZ1A, BAZ1B, BAZ2A, BCAP29, BCAP31, BCAR1, BCAR3, BCCIP, BCL2A1, BCLAF1, BCR, BDNF, BEND5, BET1, BICRA,
BIN1, BLK, BLNK, BLOC1S5, BLOC1S6, BLVRB, BMP2K, BOLA2, BPGM, BRCA2, BRCC3, BRD4, BRK1, BRPF3, BTC, BTK, BUB3, BYSL, C18orf32, C1QBP, C21orf58, C21orf91, C6, CAB39, CACYBP,
CAD, CADPS2, CALD1, CALM1, CALR, CAMK2D, CANX, CAPN1, CAPNS1, CAPRIN1, CAPZA1, CAPZB, CASC3, CASK, CASP2, CASS4, CAST, CAV1, CAV2, CBL, CBLB, CBLC, CBR1, CBX3, CCAR1,
CCDC50, CCDC8, CCKBR, CCL5, CCM2L, CCND1, CCNT1, CCR10, CCT2, CCT3, CCT4, CCT5, CCT6A, CCT7, CCT8, CD164, CD19, CD22, CD247, CD28, CD2AP, CD3G, CD59, CD72, CD79A,
CD79B, CD80, CD86, CDC27, CDC37, CDC42, CDC42BPB, CDC5L, CDCP1, CDIPT, CDK1, CDK4, CDK5, CDKL5, CDKN1B, CDKN2A, CELF2, CELSR3, CENPV, CEP152, CEP43, CFH, CFL1, CFL2, CHCHD3,
CHD3, CHD4, CHMP1A, CHMP1B, CHMP2A, CHMP3, CHMP4B, CHMP5, CHP1, CHRD, CHRM4, CHRND, CHTOP, CIRBP, CISD2, CIZ1, CKAP4, CKAP5, CKB, CKS2, CLASP2, CLIC1, CLINT1, CLPX, CLTA,
CLTC, CLTCL1, CLU, CNBP, CNN2, CNOT1, CNPY3, CNTFR, CNTNAP1, CNTRL, COASY, COG3, COG4, COLGALT1, COMMD3, COPA, COPB1, COPB2, COPE, COPG1, COPS4, COPZ1, CORO1B, CORO1C, COX6A1,
COXFA4, CPNE1, CPNE3, CPSF6, CPSF7, CREB1, CRK, CRKL, CRYBB3, CSE1L, CSF1R, CSF3R, CSK, CSN2, CSNK1A1, CSNK2A1, CSNK2A2, CSNK2B, CSRP1, CSTA, CSTB, CTNNA1, CTNNB1, CTNND1, CTPS1,
CTPS2, CTSB, CTSD, CTSH, CTTN, CUL3, CUL7, CUL9, CUTA, CUX1, CYCS, CYFIP2, CYP2C8, CYP4F2, CYTH1, CYTH2, CYTH3, DAB2, DAG1, DAP3, DAPK3, DAPP1, DARS1, DAZAP1, DBN1,
DCTN1, DCTN2, DCTN3, DCUN1D1, DDOST, DDX1, DDX17, DDX18, DDX20, DDX21, DDX39B, DDX3X, DDX42, DDX5, DDX6, DECR1, DENND2B, DENND3, DGAT2L7P, DGKK, DGKQ, DHCR7, DHX15, DHX16, DHX30,
DHX8, DHX9, DIAPH1, DIDO1, DLAT, DLD, DLG4, DLGAP1, DLGAP2, DLGAP3, DLGAP4, DLST, DLX4, DNAJA1, DNAJA2, DNAJA3, DNAJB11, DNAJB2, DNAJB6, DNAJB8, DNAJC10, DNAJC7, DNM1, DNM2, DNM3,
DNMBP, DNMT1, DOCK1, DOCK3, DOCK4, DOCK5, DOCK6, DOCK7, DOK1, DOK3, DRD3, DRD4, DRG1, DROSHA, DSP, DST, DTX1, DUSP15, DUSP3, DUT, DYNC1H1, DYNC1I2, DYNC1LI2, DYNLL1, EBNA1BP2,
ECHS1, ECSIT, ECT2, EDC4, EEF1A1, EEF1A2, EEF1B2, EEF1D, EEF1G, EEF2, EFNB1, EFS, EFTUD2, EGF, EGFR, EHD1, EHD4, EHMT2, EIF2B1, EIF2B2, EIF2B3, EIF2B4, EIF2B5, EIF2D, EIF2S1,
EIF3A, EIF3C, EIF3D, EIF3E, EIF3F, EIF3H, EIF3I, EIF3K, EIF3L, EIF4A1, EIF4A3, EIF4E, EIF4G1, EIF4G2, EIF4H, EIF5A, EIF5A2, ELAVL1, ELK1, ELK3, ELMO2, ELMO3, ELP1, EMD, ENGASE,
ENO1, ENO2, EP300, EPB41L2, EPHA2, EPHB1, EPHB2, EPHB4, EPHB6, EPN1, EPO, EPOR, EPPK1, EPRS1, EPS15, EPS15L1, EPS8, EPS8L2, EPS8L3, ERBB2, ERBB3, ERBB4, EREG, ERGIC1, ERGIC3,
ERH, ERLIN1, ERLIN2, ERRFI1, ESD, ESR1, ESYT1, ETF1, ETV6, EWSR1, EXOC1, EXOC2, EXOC3, EXOC4, EXOC5, EXOC6, EXOC7, EXOC8, EXOSC2, EXTL1, EXTL3, F2RL2, F8, FABP1, FABP5,
FAM110A, FANCA, FARSB, FASLG, FASN, FASTKD4, FAU, FBL, FBXW8, FCER1A, FCER1G, FCGR1A, FCGR2A, FCGR2B, FCGR2C, FCGR3A, FCHO2, FECH, FERMT3, FGD4, FGD6, FGF1, FGF10, FGF16, FGF17,
FGF18, FGF19, FGF2, FGF20, FGF22, FGF23, FGF3, FGF4, FGF5, FGF6, FGF7, FGF8, FGF9, FGFR1, FGFR1OP2, FGFR2, FGFR3, FGFR4, FGR, FH, FHL2, FHOD1, FKBP4, FLG2, FLII,
FLNA, FLNB, FLNC, FLOT1, FLT1, FLT3, FLT4, FN1, FNBP1L, FOXH1, FOXJ1, FOXK1, FOXK2, FRMPD3, FRS2, FRS3, FSCN1, FTH1, FTL, FUBP1, FUBP3, FUS, FYB1, FYCO1, FYN,
G3BP1, GAA, GAB1, GAB2, GAB3, GABARAP, GABARAPL2, GABBR1, GAD1, GALK1, GANAB, GAPDH, GAREM1, GAREM2, GART, GBF1, GC, GCDH, GCN1, GDI2, GFAP, GGCT, GHR, GIGYF2, GIT1,
GJA9, GLRX3, GLYR1, GMDS, GMFB, GMPS, GNA11, GNAI1, GNAI2, GNAI3, GNAS, GNB1, GNB1L, GNB2, GNB3, GNB4, GNB5, GNG10, GNG11, GNG12, GNG13, GNG2, GNG3, GNG4, GNG5,
GNG7, GNG8, GNGT1, GNGT2, GNS, GOLGA7, GOLIM4, GOLPH3, GOPC, GOSR1, GOSR2, GP1BB, GPANK1, GPR45, GPRC5A, GPS1, GPX4, GRB10, GRB7, GRIP2, GRIPAP1, GRWD1, GSK3B, GSN, GSTK1,
GSTM1, GSTM3, GSTP1, GSTZ1, GTF2B, GTPBP1, GTPBP2, GYS1, H1-0, H1-10, H1-4, H2AC19, H2BC13, H2BC21, H2BC7, H2BC9, H3-4, H3C2, H4C6, HACD3, HACL2, HADHA, HADHB, HBA2, HBE1,
HBEGF, HBG1, HBG2, HBZ, HCFC1, HCK, HCLS1, HCN2, HEATR1, HELZ, HGS, HIBCH, HIP1, HIP1R, HIPK3, HIVEP1, HK2, HLA-A, HLA-B, HLA-C, HLA-E, HMGA1, HMGB2, HMGN2, HMGN3,
HNRNPA0, HNRNPA1, HNRNPA2B1, HNRNPA3, HNRNPAB, HNRNPC, HNRNPCL1, HNRNPD, HNRNPDL, HNRNPF, HNRNPH1, HNRNPH2, HNRNPH3, HNRNPK, HNRNPL, HNRNPM, HNRNPR, HNRNPU, HNRNPUL1, HNRNPUL2, HOOK1, HOXC10, HOXC8, HP, HP1BP3,
HRAS, HSD17B10, HSD17B4, HSP90AA1, HSP90AB1, HSP90AB2P, HSPA1B, HSPA1L, HSPA2, HSPA4, HSPA4L, HSPA5, HSPA6, HSPA7, HSPA8, HSPA9, HSPB1, HSPD1, HSPE1, HSPG2, HSPH1, HTRA1, HTT, HUNK, IARS1,
ICAM1, ID4, IDH3A, IGF2BP1, IGF2BP2, IGF2R, IGHD, IGHE, IGHG1, IGHG2, IGHG3, IGHG4, IGHM, IGKC, IGKV1-5, IGKV4-1, IGLC1, IGLC2, IGLC3, IGLC6, IK, IKBKE, IKZF3, IL2RB, IL2RG,
IL3RA, IL5RA, IL6, IL6R, IL6ST, ILF2, ILF3, ILKAP, IMMT, IMPDH2, INPP5D, INPP5J, INPP5K, INPPL1, INSR, IPCEF1, IPO5, IPO7, IQCB1, IQGAP1, IQGAP2, IQGAP3, IQSEC1, IRF5, IRS1,
IRS2, IRS4, ISG20L2, IST1, ITGA2B, ITGA4, ITGA5, ITGA6, ITGB4, ITIH4, ITK, ITPR1, ITPR2, ITPR3, ITSN2, JAK1, JAK2, KCNB2, KCNH7, KCNN1, KCNQ1, KDELR2, KDR, KEAP1, KHDRBS1,
KHDRBS2, KHSRP, KIAA1549L, KIDINS220, KIF13A, KIF1A, KIF20B, KIF26A, KIF2A, KIF2C, KIF3A, KIF4A, KIF5B, KIFC1, KIRREL1, KIT, KITLG, KL, KLB, KLC1, KLC2, KLC4, KLHL12, KLRC2, KLRD1,
KLRK1, KMT2B, KPNA2, KPNB1, KRAS, KRT1, KRT10, KRT13, KRT14, KRT15, KRT16, KRT17, KRT18, KRT19, KRT2, KRT24, KRT27, KRT32, KRT33A, KRT33B, KRT34, KRT35, KRT36, KRT4, KRT5,
KRT6A, KRT7, KRT71, KRT73, KRT75, KRT8, KRT81, KRT82, KRT83, KRT85, KRT86, KRT9, KYAT3, LAMP1, LANCL2, LARP1, LARS1, LAT, LAT2, LAX1, LCK, LCP2, LDHA, LEPR, LGALS1,
LGALS3BP, LGMN, LGR5, LIMA1, LIME1, LIN7C, LMNA, LMNB1, LMO4, LMO7, LONP1, LONRF2, LRCH4, LRP10, LRPPRC, LRRC47, LRRC59, LRRFIP1, LRRFIP2, LRRK1, LSM3, LTV1, LUC7L2, LUZP1, LY6D,
LY6G6F, LYN, LYPLA1, LYPLA2, MACF1, MACROD1, MACROH2A1, MAD2L1, MALT1, MAP1A, MAP1B, MAP1LC3A, MAP1S, MAP2, MAP2K1, MAP2K2, MAP2K3, MAP2K4, MAP2K5, MAP3K1, MAP4, MAP4K1, MAP4K3, MAP4K5, MAP7D1,
MAPK1, MAPK12, MAPK14, MAPK3, MAPK7, MAPK8, MAPK8IP3, MAPK9, MAPKAPK3, MAPRE1, MARK2, MARS1, MASP1, MAT2A, MATR3, MAVS, MBNL1, MCC, MCCC2, MCM2, MCM3, MCM4, MCM5, MCM6, MCM7,
MDH2, MDM2, MDN1, MED14, MED28, MEMO1, MEPE, MERTK, MET, MFAP4, MGST1, MIA2, MICAL1, MIF, MLXIPL, MMP14, MOSPD2, MOV10, MPRIP, MRPL19, MRPL43, MRPS11, MRPS14, MRPS17, MRPS18B,
MRPS22, MRPS23, MRPS25, MRPS26, MRPS27, MRPS28, MRPS34, MRTO4, MS4A2, MSH6, MSI2, MST1R, MTA1, MTA3, MTAP, MTHFD1, MTHFD1L, MTOR, MTREX, MUC1, MUC20, MVP, MYBBP1A, MYCBP, MYCBP2,
MYH10, MYH11, MYH14, MYH9, MYL12A, MYL12B, MYL6, MYLK, MYO18A, MYO1A, MYO1B, MYO1C, MYO1D, MYO3B, MYO6, MYO7B, MYOF, MYRIP, NAA15, NAA38, NACA, NADK, NAP1L1, NAP1L5, NAPA,
NAPG, NCAPG, NCK1, NCK2, NCKAP1, NCKAP5, NCKIPSD, NCOA5, NDUFA2, NDUFS1, NDUFS3, NEDD8, NEFH, NEK1, NEK8, NELFB, NELL1, NEU3, NEXN, NFASC, NFKB1, NFS1, NFYB, NGF, NGFR,
NHERF1, NIBAN2, NIPSNAP1, NIPSNAP2, NISCH, NKD2, NKX2-1, NME1, NONO, NOP56, NPM1, NQO1, NQO2, NR1H4, NR5A1, NRAS, NRBP1, NRG1, NRG2, NRG3, NRG4, NSF, NSMAF, NSMCE3, NSUN2,
NTF3, NTF4, NTPCR, NTRK1, NTRK2, NTRK3, NUCLEOLIN, NUDC, NUDT16L1, NUDT21, NUP155, NUP188, NUP210, NUP214, NUP50, NUP93, OAT, OCRL, ODR4, OLA1, ONECUT1, OSBP, OSBPL10, OSBPL3, OTUD5,
P2RX7, PABPC1, PABPC4, PAFAH1B3, PAG1, PAICS, PAK1, PAK2, PAK4, PALM2AKAP2, PANX2, PARP1, PAWR, PAX3, PBXIP1, PCBP1, PCBP2, PCCB, PCM1, PCMT1, PCNA, PDCD10, PDCD4, PDCD6, PDCD6IP,
PDE4D, PDE6G, PDGFA, PDGFB, PDGFRA, PDGFRB, PDHA1, PDIA2, PDIA6, PDLIM7, PDPK1, PDS5A, PDS5B, PDXK, PDZK1, PEF1, PELO, PES1, PEX13, PEX19, PFDN2, PFKL, PFKP, PFN1, PGAM5,
PHACTR2, PHACTR4, PHB1, PHB2, PHC2, PHF5A, PHGDH, PHLDA1, PI4KA, PICALM, PIK3AP1, PIK3C2A, PIK3C2B, PIK3C2G, PIK3CA, PIK3CB, PIK3CD, PIK3CG, PIK3R1, PIK3R2, PIK3R3, PIK3R5, PIK3R6, PIN1, PIP4K2A,
PIP4K2B, PIP5K1A, PIP5K1B, PIP5K1C, PITPNA, PITPNB, PKDREJ, PKLR, PKM, PKN2, PKP2, PLA2G4A, PLA2G4B, PLCG1, PLCG2, PLD2, PLEC, PLEK2, PLEKHA2, PLEKHA5, PLEKHA7, PLEKHF2, PLEKHG3, PLEKHH1, PLIN3,
PLOD1, PLOD3, PLS1, PLS3, PLXNB1, PMVK, PNMA2, PNP, PNRC1, POFUT2, POLD1, POLR1B, POLR1D, POLR2A, POMP, PON2, POTEKP, PPA1, PPIA, PPID, PPIH, PPIL1, PPM1A, PPM1B, PPM1G,
PPP1CA, PPP1CB, PPP1CC, PPP1R12A, PPP1R7, PPP1R9B, PPP2CA, PPP2CB, PPP2R1A, PPP2R2A, PPP3CA, PPP3CB, PPP4R3A, PPP5C, PPP6R3, PPT1, PRAF2, PRAP1, PRDX1, PRDX2, PRDX3, PRDX6, PRG4, PRICKLE3, PRKAB1,
PRKAG1, PRKAR1A, PRKAR2A, PRKCD, PRKCI, PRKCZ, PRKD1, PRKDC, PRMT1, PRMT5, PRPF3, PRPF38B, PRPF39, PRPF6, PRPF8, PRPSAP2, PRRC2A, PRRC2C, PRSS1, PRSS3, PSEN1, PSIP1, PSMA1, PSMA4, PSMA7,
PSMB1, PSMB2, PSMB5, PSMC2, PSMC5, PSMC6, PSMD11, PSMD12, PSMD13, PSMD14, PSMD2, PSMD3, PSMD9, PSME1, PSME3, PSTPIP2, PTBP1, PTCD3, PTGES3, PTK2, PTK2B, PTP4A1, PTPN1, PTPN11, PTPN12,
PTPN18, PTPN2, PTPN22, PTPN23, PTPN4, PTPN6, PTPRA, PTPRC, PTPRE, PTPRJ, PTPRN2, PTPRT, PUM1, PURA, PXN, PYCR1, PYCR3, QARS, QKI, RAB10, RAB11B, RAB13, RAB14, RAB17, RAB18,
RAB19, RAB1A, RAB1C, RAB21, RAB23, RAB2A, RAB33B, RAB35, RAB3GAP1, RAB43, RAB5A, RAB5B, RAB5C, RAB6A, RAB6B, RAB7A, RAB8A, RAB8B, RAB9A, RABAC1, RABEP1, RABGAP1, RABL3, RABL6, RAC1,
RAC2, RACGAP1, RACK1, RADIL, RAE1, RAI14, RALA, RALB, RALGPS1, RAN, RANBP1, RANBP17, RANGAP1, RAP1A, RAP1B, RAP1GDS1, RAP2B, RAPGEF1, RAPGEF4, RAPSN, RARS1, RASA1, RASL11A, RASSF1, RASSF5,
RAVER1, RBBP6, RBBP7, RBM12B, RBM14, RBM15, RBM15B, RBM22, RBM3, RBM33, RBM4, RBMX, RBMXL2, RBP4, RBX1, RCBTB1, RCC1, RCC2, REPS1, REPS2, RERG, RET, RFC4, RGS3, RHEB,
RHOA, RHOB, RHOC, RHOT1, RHOT2, RHOU, RIF1, RIMS1, RIMS2, RIN3, RINT1, RIT1, RIT2, RMND1, RNF10, RNPS1, RP1L1, RPA1, RPL10, RPL10A, RPL11, RPL12, RPL13, RPL13A, RPL14,
RPL15, RPL17, RPL18, RPL18A, RPL19, RPL21, RPL22, RPL23, RPL23A, RPL24, RPL26, RPL27, RPL27A, RPL3, RPL30, RPL31, RPL32, RPL35, RPL35A, RPL36, RPL38, RPL4, RPL5, RPL6, RPL7,
RPL7A, RPL8, RPLP0, RPLP1, RPLP2, RPN1, RPP38, RPS11, RPS13, RPS14, RPS15A, RPS16, RPS17, RPS18, RPS19, RPS2, RPS20, RPS21, RPS23, RPS24, RPS25, RPS26, RPS27, RPS28, RPS3,
RPS3A, RPS4X, RPS5, RPS6, RPS6KA1, RPS6KA5, RPS7, RPS8, RPS9, RPSA, RPUSD2, RRAS, RRAS2, RRM2, RRP1, RSF1, RSL1D1, RSU1, RTCB, RTN3, RTRAF, RUVBL1, RUVBL2, RYR1, S100A10,
S100A11, S100A14, S100A16, S100A6, S100A7, S100A8, S100A9, SACM1L, SAFB, SAFB2, SAMHD1, SAR1A, SAR1B, SARS1, SART3, SCAMP1, SCAMP2, SCAMP3, SCAP, SCARB2, SCARF2, SCFD1, SCFD2, SCIN, SCP2,
SCRIB, SDCBP, SDF4, SDHA, SDHB, SEC13, SEC16A, SEC22B, SEC23A, SEC23B, SEC24B, SEC24C, SEC31A, SEC61A1, SEC61B, SEL1L, SELENON, SELL, SEMA7A, SEMG1, SEMG2, SEPTIN10, SEPTIN11, SEPTIN14, SEPTIN2,
SEPTIN7, SEPTIN8, SEPTIN9, SERBP1, SERPINH1, SET, SF1, SF3A1, SF3B2, SF3B3, SF3B4, SFN, SFPQ, SFT2D3, SGK1, SGK3, SGMS1, SGPL1, SH2B1, SH2B2, SH2B3, SH2D1A, SH2D2A, SH2D4A, SH2D5,
SH3BP2, SH3D19, SH3KBP1, SH3PXD2A, SH3PXD2B, SHANK2, SHANK3, SHB, SHBG, SHC1, SHC2, SHC3, SHC4, SHKBP1, SHMT2, SHROOM2, SIGLEC7, SIGMAR1, SIRPA, SIT1, SKAP1, SKAP2, SKP1, SLAIN2, SLC1A2,
SLC23A1, SLC24A1, SLC25A1, SLC25A13, SLC25A3, SLC25A33, SLC25A4, SLC25A5, SLC25A6, SLC2A1, SLC30A9, SLC39A7, SLC3A2, SLCO2A1, SLIRP, SLX1B, SMAD2, SMAD3, SMAD4, SMARCA4, SMARCA5, SMARCC1, SMARCC2, SMARCD1, SMARCD2,
SMARCD3, SMC1A, SMC2, SMC3, SMC4, SMCHD1, SMG5, SMG7, SMPD1, SMU1, SNAP23, SNAPC3, SND1, SNF8, SNPH, SNRNP200, SNRNP70, SNRPC, SNRPD1, SNRPD2, SNRPD3, SNRPE, SNRPF, SNRPG, SNTA1,
SNX1, SNX12, SNX13, SNX14, SNX17, SNX18, SNX2, SNX3, SNX4, SNX5, SNX7, SNX8, SOCS1, SOCS7, SOS1, SOS2, SP1, SPECC1, SPECC1L, SPEN, SPINDOC, SPRY1, SPRY2, SPRY4, SPRYD4,
SPTA1, SPTAN1, SPTBN1, SPTBN4, SQSTM1, SRC, SRI, SRM, SRP14, SRP9, SRPX, SRRM2, SRRT, SRSF1, SRSF10, SRSF2, SRSF3, SRSF4, SRSF6, SRSF7, SRSF9, SS18, SSBP1, SSR1, SSR4,
SSRP1, STAG1, STAM, STAMBP, STAMBPL1, STARD10, STARD5, STAT1, STAT3, STAT5B, STEAP3, STIP1, STK3, STK32C, STK4, STMN1, STOM, STOML2, STON2, STRADB, STRBP, STX12, STX16, STX17, STX18,
STX3, STX4, STX5, STXBP2, STXBP3, SUCLA2, SUSD1, SUV39H2, SVIL, SWAP70, SYK, SYN1, SYNCRIP, SYNE2, SYNJ1, SYNJ2, SYNJ2BP, SYNM, SYNPO, SYP, TAB1, TAF15, TAGLN2, TAOK2, TAP1,
TAP2, TARDBP, TARS1, TBC1D15, TBC1D4, TCEAL8, TCERG1, TCP1, TDRD12, TEC, TECR, TEK, TESPA1, TF, TFAM, TFAP2A, TFG, TFRC, TGOLN2, THEM6, THOC6, THRAP3, TIA1, TIAL1, TIMM21,
TIMM50, TJP1, TJP2, TLN1, TLN2, TM9SF1, TMED10, TMEM160, TMEM33, TMOD3, TMPO, TNFAIP2, TNFAIP8, TNFRSF14, TNFRSF1A, TNK2, TNPO1, TNRC6B, TOM1, TOM1L1, TOMM34, TOP1, TOP2A, TP53, TP53BP1,
TP53BP2, TP63, TPM1, TPM2, TPR, TPX2, TRA2A, TRAF1, TRAIP, TRAP1, TRAPPC3, TRAPPC4, TRAT1, TREM2, TRIM21, TRIM24, TRIM28, TRIM29, TRIM39, TRIM41, TRIO, TRRAP, TSC2, TSG101, TSKS,
TSPAN10, TSPYL4, TTBK2, TTC9C, TTLL12, TTYH2, TUB, TUBA1A, TUBA1B, TUBA1C, TUBA3C, TUBA4A, TUBB, TUBB1, TUBB2A, TUBB3, TUBB4B, TUBB6, TUFM, TULP1, TXK, TXLNA, TXLNG, TXN, TYMS,
TYROBP, TYSND1, U2AF2, UACA, UBA1, UBA52, UBAP2L, UBASH3A, UBASH3B, UBB, UBC, UBE2L3, UBE2M, UBE2NL, UBE4B, UBL5, UBR4, UCHL3, UCK2, UGCG, UGDH, UGP2, UHRF1, ULK3, UNC93B1,
UPF1, URGCP, USE1, USH1C, USP11, USP28, USP53, USP6NL, USP7, USP8, USP9X, USP9Y, UTP18, VAC14, VAMP3, VAMP7, VAMP8, VAPA, VAPB, VARS1, VASP, VAV1, VAV2, VAV3, VCAM1,
VCL, VCP, VDAC1, VDAC2, VEGFA, VEGFC, VEGFD, VGF, VIM, VIPAS39, VIRMA, VPS13A, VPS16, VPS18, VPS25, VPS26A, VPS28, VPS29, VPS33A, VPS33B, VPS35, VPS36, VPS37B, VPS4A, VPS4B,
VPS51, VTA1, VTI1A, WAS, WASF1, WASF2, WASF3, WASHC2A, WASL, WBP11, WDR1, WDR36, WDR44, WDR6, WDR77, WIPF1, WIPF2, WIPF3, XPO1, XPO4, XPO5, XPO7, XPOT, XRCC5, XRCC6,
XRN2, YAE1, YARS1, YBX1, YES1, YLPM1, YTHDF2, YWHAB, YWHAE, YWHAG, YWHAH, YWHAQ, YWHAZ, ZAP70, ZCCHC8, ZFPL1, ZFYVE1, ZFYVE28, ZKSCAN3, ZMYM2, ZNF274, ZNF311, ZNF32, ZNF326, ZNF638,
ZW10, ZWILCH, ZWINT, ZYX

Link: http://www.ncbi.nlm.nih.gov/gene/2885
